# Vestibulocochlear Nerve Injuries

Organism: Homo sapiens
Source: Rat Genome Database disease ontology annotations
Evidence codes: ISO sequence orthology

Traumatic injuries to the VESTIBULOCOCHLEAR NERVE.

Genes annotated directly (1):
- ADRB2 (adrenoceptor beta 2): ISO PMID:22178544

Identifier: DOID:9003637
Synonyms: Cranial Nerve VIII Injury; Eighth Cranial Nerve Injury; Eighth Nerve Trauma; Traumatic Eighth Nerve Palsy; Traumatic Vestibulocochlear Neuropathy; Vestibulocochlear Nerve Avulsion
Parent terms: is a vestibulocochlear nerve disease; is a Cranial Nerve Injuries
